ZSCAN9 (zinc finger and SCAN domain containing 9) (part 2 of 3)
Homo sapiens, GTRD 20.06

Method: at least one ChIP-seq meta-cluster of the factor in the promoter, -1000 to +100 bp from the transcription start site

Bound genes, continued:
TMEM91 CENPW MAP3K2 EXOC8 ZWILCH FAM47E-STBD1 TIMM21 TLE2 EIF2S3 SPCS3-AS1 Z93930.2 COL18A1-AS2 SNORA21 CHRNA4 ENSG00000228835 HIVEP1 FKTN-AS1 ZNF554 ENSG00000272259 GOLPH3 PRCP LOC124900372 LINC02777 MFGE8 MRPL45
ETHE1 GUSBP11 AC011815.1 ZNF569 SELENOOLP ZNF892 MRPS24 KHNYN EPHX1 SEPHS1 ENSG00000280233 ABCB6 BTBD3 DHX36 EVI5 DNAJC3 LRIG1 PCDH9 MAP4K1 HCP5 LUZP1 TRA2B FAM186A RSBN1 LACTB2
PGD ATMIN ENSG00000272931 MAP3K7 CENPM FBXL18 MRS2 BCAN-AS2 MVB12B SERPINF1 H2BC11 KLF16 UBR5 TMEM263 NTAQ1 C1orf159 SEC22A SUGT1P4-STRA6LP-CCDC180 CCZ1P1 VWCE ZNF37A FAM86C2P INTS12 METAP2 RAF1
FOXO3 LRRC40 CIB4 SYT9-AS1 ENSG00000267278 DAPK2 ARIH2 SHLD2 INTS5 RSPH3 ZFR SDCBP2-AS1 MKLN1 RIF1 CMBL IL22RA1 VPS13B RXFP3 ADAMTSL4 RMC1 UBE2Q2 ENSG00000250362 GMDS ENSG00000225173 RWDD2B
FAHD2A RNH1 RPS20 ADPRS ELAC1 RPL10A SRSF6 AHI1 TRIM11 KATNA1 SH2D2A TDRKH-AS1 NANS HMGA1 RPA1 RNU5A-1 LMO7 HMGCS1 ZSWIM7 TIMM17A LOC122526780 NDUFS3 INTS10 AL132712.1 RNU1-6P
AAMDC GAS5 SLC38A9 PSMD1 VPS25 POLK FUT8 CLN5 AK7 ENSG00000261485 LINC01852 ENSG00000283619 ZNF76 SLC25A10 C16orf86 ENSG00000272869 ZNF609 YY1 LINC03011 ATAD5 RNU7-27P TARS1 DNAJA1 EIF2B4 NEAT1
CYP51A1-AS1 NPPB MTAP NCKAP5L SNHG1 CARD19 MFN1 CCDC163 FRG1HP AC131235.3 FBXO6 RHBG UNKL-AS1 VTRNA1-3 ZBTB14 MRPS31 TLE5 PLSCR3 CLCN6 MIGA2 LINC02453 RPS4XP14 MUC12-AS1 RPL19 EFNA3
TRIM26 TASOR2 DNAJB1 SAMD4B RABEP2 STK26 MISFA CBFA2T2 UQCC3 AC097639.1 CD99 ENSG00000232406 NHSL1 SPRYD4 ENSG00000274798 AC145285.3 KPNB1-DT SLC50A1 EEF1A1P23 CAMK2D FGD5-AS1 TPCN1 APIP MYCN IPO8
WDR47 ENSG00000245468 ARAP1 CCDC124 ZBTB4 D2HGDH PTCD1 SCG5 ENSG00000255121 MAP7D1 GLS2 GRSF1 SIKE1 MRPL30 GNA13 NAGS RASAL2-AS1 SMARCA4 ENSG00000245281 ENKD1 RHOBTB3 ZDHHC4 PWP1 AC008440.3 PDGFB
AC245014.1 INO80B ARHGEF7 AC004803.1 DBF4B SMIM19 ZFP90 ALG12 H6PD AC009133.4 STX16-NPEPL1 B4GAT1-DT TTC9C SNRPB2 GABARAPL1 FHL1P1 ENSG00000257878 SAMD3 ENSG00000233825 ZNF2 RMI2 SHBG AL117378.2 SNORA57 IPO11
SNHG3 ENSG00000232445 L3MBTL2 AC069213.1 AGPAT1 GEMIN6 TIMM23B NUP62 RBMS1 MAP3K11 CHPT1 SIRT7 TEF CMTM6 SEPTIN8 HECTD4 ENOSF1 ENSG00000258168 CCDC22 NR2F6 RHOG NAT9 NFATC3 CRELD2 RILP
RGS5 JSRP1 AC011445.2 CDK5 UBALD1 UNC45A UXS1 PFKFB4 ANKRD54 MYO1A TSKU-AS1 LMF2 FASTK MED26 COX10-DT RPS2P46 SMG5 DDIT3 GNB1L PCGF3 SOS2 MKRN3 ZFP62 ENSG00000279446 AKR1A1
PIGV GAA ZNF778-DT ENSG00000271784 LGALS3BP ELAVL1 ALCAM GAK ENSG00000256030 NDUFA12 RBM28 ZNF629 ENSG00000278077 HDAC11 PIGF CLPB TRPC7 ENSG00000197099 ILF3 C1D UBE2B MYDGF MBNL3 ENSG00000274322 NR4A1
CLN3 USB1 PDXK EAF2 TUBGCP3 CDR2 CAGE1 ABCC10 DNAJC12 SNORD60 ANKRD36C HNRNPH1 TRIR CDYL AC010654.1 ENSG00000235214 CPD ZNF878 POC1B-GALNT4 RNU2-2 RNASEH2B LAMC1 NADK2 TRNP1 C1orf52
SSNA1 PLCG1 AC005523.1 AC120024.1 AL118558.3 SPATA33 ASPH STIM1 CTC1 ENSG00000260219 PET100 RAB1B TSPAN17 TMEM214 FHL3 SLC25A44 RNF166 ZCCHC4 USP1 ENSG00000258655 ENSG00000255507 UGT2A3 CRCP FYTTD1 PRRT1
PSMA3-AS1 CCND1 DHRS4 FBXO27 CHLSN RNU6-728P SLC2A1-DT TTLL1 FLII RAN MAP2 FNBP1 LAMP2 GLRA1 MYO7A NUP54 LOC101927687 PLEKHA1 NQO2-AS1 LINC02965 H2AC15 MPP1 CYB5R4 RPL37A SPEF2
AANAT TXNIP PLA2G4C SNORD25 ZBTB34 ZNF528 ENSG00000256950 UBE2Z LZTR1 CNN2 KCNC1 SP2 PDIA5 AHDC1 DDX25 TJP3 ENSG00000283549 ELOVL6 TTC28 LACTB2-AS1 MLEC PBK FAM227B HPR BORCS7
DNPH1 SRSF7 DRC4 SMPD3 IL13RA1 TCF7L2 CDHR2 ENSG00000228816 ECPAS PROCR CCDC127 NKD1 RAB13 THOC3 WASHC4 BCAT2 GPAT3 IDH1-AS1 XKR9 PPFIBP1 DSN1 AC133550.3 MIR194-2HG CDKN1A DPF2
HDIP1 ATP6V0A2 IPO13 SH3BP2 ENSG00000229931 MALAT1 BRD10 EMC7 DPY19L4 NFIB CMTM3 APMAP TARBP2 RAB10 SLC44A1 BCL7B BABAM1 SLC38A4-AS1 RNY1P6 ENSG00000267036 ENSG00000215838 PYCR1 SCGN ENSG00000233396 TATDN1
ENSG00000269139 MOCS1 TNIP1 SNHG17 DDX5 GLS RNU5E-4P CTSV GLUD1P2 KIF1C OGT CLEC16A STX18 ENSG00000229582 CABP1-DT RNF207 STEAP1 FOXK2 APRT CHUK OAT ENSG00000257433 RNF121 AC005280.1 POLG
LOC100419318 UNC13A URB2 KDM7A FOXA1 COPS8-DT RLF GLYR1 ENSG00000259132 KMT5B C11orf52 PDPR MISP3 TMEM79 AP4M1 TCTA LOC105372705 MRPL49 ZMYM5 AHSA1 POLQ SMG6 RGS10 GHDC NCSTN
CHRAC1 MC1R BATF2 LINC00229 AC023790.2 ZNF19 HAUS1 FHIP1B FBXW9 MYLIP GATA4 LOC124904642 TBC1D19 CSTA AC034102.3 NDUFA7 GTF2A2 LINC01270 TNS2 ASS1 LOC105377329 RAB6A ZNF232-AS1 UACA ATP11A
ZNF540 TNFRSF10D LINC01547 PTPN11 ABHD11 EFNB2 BISPR USP7 CCL20 ORC6 KLRG1 LINC02259 CHN2 WIPI1 CYP1B1-AS1 VAPA TRA2A ZC3H7A DNAJC30 SLC3A2 AGK APBA3 ENSG00000176912 SUGP2 TPGS2
ENSG00000258658 ENSG00000253390 MTF1 FRG1CP HM13-IT1 RNASE11 SCP2 SEC22B CTSA BSG GNL2 RPL23A MAN2A2 SS18L1 PSME4 BKGD ENSG00000260430 CDH24 LANCL1 WDR11-DT SMARCD3 LOC105375070 TMEM245 CNP ARID5B
ARID3B RTEL1-TNFRSF6B NGFR ZDHHC20 DTNA MED18 ARL2 TPD52 ATP5MC2 RPLP0P2 PYCR2 ENSG00000249494 HOMER2 AP001160.3 GRAMD4 ATN1 TWF2-DT EXT2 VWA7 APOBEC3D GHRL ZNF268 AC010761.5 GH1 ARRDC3
SNORD45C GSDMD MTARC2 TLL2 PPP1CA BTAF1 GNAL ZBTB18 G6PC1 RCHY1 SLC27A5 RAP1GAP SLC22A31 MRPS23 POLR3G ENSG00000275646 GK CA5A NDUFV2-AS1 INO80B-WBP1 BLVRA ZNF668 TINF2 NOSIP LOC124905134
SMAD2 TAOK3 OSER1-DT MICAL3 AXL PAQR4 TPI1 RPN2 KANSL2 AL023806.1 KLF11 PTMA CDK11A NSD2 ECI1 HTT-AS SKIC2 TIPE1 TSPAN4 PFKFB2 CDCA5 MICOS13 MRPL55 RTN4 RIPK1
MRPL3 HPS5 FCHO1 AKT1S1 SLC1A5 RBM18 DNAJB11 ZNRF2 SLC29A1 AHSG SULT1A2 LINC01820 TCIM NCAPD2P1 RAMP1 AP001178.1 IDH1 ENTPD3-AS1 MIR4530 ENSG00000259347 ENSG00000271099 KAT6A IQGAP3 TMEM43 ZNF317
ENSG00000227110 ZCCHC10 EXD1 HEXD TPM1 SLC9A3-OT1 ENSG00000223725 ZNF271P EME2 AC009812.1 MIR4522 IDH3B DNAJC11 TMEM186 ENSG00000274874 BCL7C MATN1-AS1 PAFAH2 PREX1 EXOC7 RPL32P27 AHCY CROT HK2-DT ENSG00000258633
TXNDC15 MTX2 CBX3 HILPDA SHOC1 TAF1C BUD13 HSD3B7 AL139288.1 AC010761.6 SAP30L-AS1 ANKLE2 ARSF ABITRAM CRYGC IKBIP ARRDC4 NOD1 AC012506.2 BBIP1 SPTAN1 CDC27 UEVLD MIR3178 MIR5588
TMEM263-DT NFAT5 ENSG00000279259 BPGM LHFPL5 FAM8A1 ZNF234 HOOK2 TNFSF4 EIF3B SH2B2 TRDMT1 PABPC1L ENSG00000279609 ENSG00000226900 PAXBP1 RAB43 MRPS25 RPAP2 MCM8-AS1 ZNF573 UNC79 BCL9L TGFBR3 MRPL58
SURF2 RPL23 TRIM33 PRDX4 ENSG00000270332 FAM114A2 CRHR1 CENPO FZD6 DDIAS RHCE B4GAT1 GPR3 ANKAR VPS51 STK4 ENSG00000244167 POLDIP2 WASHC2A AQP7 APAF1 PLXDC1 GGCTP1 ENSG00000239569 DSEL-AS1
GFI1 ARRDC1-AS1 HIST1H3C RAB26 HIP1 SOX2-OT CORO1A DRAM2 MLLT1 HSPA1A ANKRD12 RNF187 DBR1 CDCA4 GM2A TIRAP AL133396.2 GOSR1 IL23A RAP2A CHURC1 NOCT AL596094.1 MFSD11 RN7SL2
STX12 RRS1-DT UBE2E3 RASAL2 DDR1 MIR1224 ENO3 PAFAH1B1 BBLN ENSG00000272894 ENSG00000246982 SYNJ1 CARNMT1 MIR9-3HG AC079610.1 RPL23AP82 PRRG1 STRBP HIBADH TUBB3 AZIN1 RPS9 VPS11 GABARAP ZYX
GPX4 GDI2 RSRC1 WHR1 SLC37A3 CASP3 RNU4ATAC2P RMRP APTR LINC00680 BRD3 RPS6KA4 ENSG00000279744 ETV4 BLTP3A AC083900.1 BICRAL RIOK1 HAUS4 RABEP1 AQR TRAF2 NR1H2 MLH1 UQCC2
ATP6V1F SCRN2 MIR34AHG BATF3 SNHG16 AIFM2 IRF1 AEN ARL6IP4 CAPNS1 IKBKG NSFL1C SHMT1 SRP19 AP001432.1 OTOP2 UBE2V1P4 ATF3 CTNNA1 ENSG00000227038 ENSG00000253917 ATP1A1-AS1 CHURC1-FNTB GPN1 LAMC3
BRF2 SLC29A3 FBXL15 TNK2 SLBP ACTR3 NPC2 SLC2A4RG DDX19B MRGBP MAN1A1 ENSG00000258999 GPHN AC005486.1 PIAS4 PSMC2 RPL37A-DT UHRF1 MYOM1 OTUD3 TRIP4 ADGRG3 ZNF451 TIMM10 ENSG00000260729
NAPA TRMU AC067930.1 ENSG00000228839 SAXO1 CTR9 PTRHD1 FN1 OBSCN-AS1 ATP6V0CP3 RAD50 ARHGEF39 RAB31 PPAN ENSG00000282870 CSKMT HNRNPA2B1 NECTIN1 RNU4-2 AC020659.2 GDF5 IZUMO4 EIF2D PLPP5 DIXDC1
FAM111B CIT NUP214 VPS29 RPL7A ITGAL TF SOD1 DNAJC27 NCK1 CYB5R5 ANKRD39 ZNF213 QSER1 ZHX2 ENSG00000250299 AC024267.6 MAMDC2 WASHC5 BMPR2 RAB11A KLC2 DCDC1 ERV3-1 CHTF8
SH3RF2 C7orf25 APH1A EPB41L5 ENSG00000229766 COL9A2 CADPS HMGN4 GALK2 ATF1 PRKDC SCARA5 MAPKAP1 DEF8 ENSG00000255198 AIMP1 TMEM198 PEX2 SPEN FAH TIMM44 ENSG00000255835 SEC31A IMPDH2 IQGAP2
FPGT FNBP4 TRMT61A ENSG00000272384 DLAT ENSG00000133961 TENT4B PRC1 UBE2Q2P1 AC118658.1 ZNF3 ZNF253 ZNF226 CHRNA2 UTP15 ENSG00000267179 ZFAND6 ZFYVE16 NRN1L RN7SL621P CFB HAL SEC24A PCNX4 IFT20
ZPR1 TTLL12 GPHRA PXN MED21 DNAJC25-GNG10 ENSG00000225640 HNRNPM WDR18 AC025048.1 MRI1 FN3KRP UBE2F-SCLY AC011005.4 COQ5 YOD1 NT5C2 CCN1 LINC01970 LOC105372988 ARHGEF2 CAMK2B NEDD4L PALM EBAG9
IQCK TTL AC091053.2 AC078850.2 STAP2 TXNRD1 HDGF COPS4 ADH4 SLC27A2 GART RPTOR PEX10 ZNF780A NDUFC2 PRDM10 PODXL2 FBLN1 AL137009.1 ENSG00000261348 PKD1P6 FMR1 VEZF1 ATR CYP4F3
RPS28 TRAPPC14 ZNF778 ENSG00000228903 RETSAT EIF1AD TCERG1 PHKG2 NEIL2 DHX40 AL513320.1 PSMA7 RSBN1L ENSG00000215221 RBCK1 AC084018.2 ART5 ZBTB22 TMEM203 KCTD5 SLX4 AC010271.2 MRPS35 MCM8 EDC4
RESP18 DDX59 YWHAQ KAZALD1 LTA4H KNL1 COQ10B TSR3 GTF3C3 DFFA VPS33B-DT UBE2I-AS1 TTLL13 MSTO1 ZMIZ1 ENSG00000238290 ENSG00000261067 FBXL4 GDF9 RN7SL525P NANOS1 SNORD42B CCZ1B HELQ AC024909.1
TUBGCP6 TENM4 ZNF446 YAP1 SMC3 DMAC2L HELLS RAD1 AC073288.2 NUP50 RCAN1 ENSG00000257800 SGK3 ENSG00000243243 DRG2 CKAP2L RPL11 CNGA1 STAT1 RND1 ZNF503-AS2 ENSG00000236591 ENSG00000256377 OTUD1 ENGASE
SERTAD3 SQSTM1 FEM1A NISCH ENSG00000214369 IFRD2 FHOD1 YIPF3 NOP10 POLR2B PIGBOS1 CCNC FAAP100 EPHA2 SASS6 ENSG00000227492 ZBED11 PPM1B ENSG00000269637 ATP5MF TAF7 P2RX6 RABGGTA MPPE1 ID2
DCP1B SLC16A5 ERRFI1 UMAD1 NXF1 AC008738.6 UTP11 B4GALNT1 CDC42 PSD2-AS1 LOC102723305 PTTG1IP AC040914.1 ZNF28 SMPD4BP FIRRM SOWAHC NXN FANCI RPL23AP21 CDC42EP4 RPL36 OPRM1 GLB1L ENSG00000228043
SOCS4 GPX2 OGFOD1 SORL1-AS1 TMED3 LOC124900217 TMEM14B ENSG00000236307 CYRIB RANBP1 ETAA1 MIR5091 AADAT LRRC71 PGBD5 LNX2 AC100791.1 CHMP1A ENSG00000269749 AC242426.3 ADRM1 C1QBP PIGT COMMD10 MAP4K1-AS1
LOC284788 MYO6 KRABD5 GTPBP3 C11orf68 HSP90AA1 LCIIAR TMA16 ZC4H2 TAF13 ENSG00000283245 TXNL1 CFAP99 GIHCG SNRPE ENSG00000273734 CCDC85C CCDC92 AL008718.2 PLCXD2 YTHDF1 ENSG00000273189 GTF2H1 ENSG00000271853 H3-3B
CKLF-CMTM1 FBXO34 TRIM15 RNF19B ANKS1A EMP2 ENSG00000244513 AP2M1 HEXIM1 CASKIN2 TNFRSF10A ZNF587 AC134312.6 ACSL4 SOCS1 BAIAP2-DT RPSA MPI AGBL5-AS1 ATAD2B ATP1A1 XRN1 MRPL38 NUP35 SSC4D
FANCL RASD1 NUP93 KIAA2013 CACNG2 ENSG00000176933 TMX2-CTNND1 AC067750.1 FBXO25 GLCCI1 ZCCHC7 LTBR ALDH3B1 ZNF782 FANCA AKAP1-DT KRTCAP2 GOLGA2 TROAP TTC12 RINT1 LRRC37A3 ENSG00000264070 AL160291.1 MTG2
BLOC1S2 ATP5MF-PTCD1 BFSP1 ENSG00000263063 SOCS5 H2AZ2 ENSG00000250622 ZNF274 MAT1A PPWD1 SIAH2 JOSD2 FADS3 RPS21-DT MYO9B ZHX1-C8orf76 PARL CFLAR-AS1 SRCIN1 PXK ATP13A3 PATL2 KITLG WDR6 ASAP1
EBLN3P PRXL2A AL356652.1 RAD9B SHF ENSG00000256591 LOC124900322 SERINC5 SLC4A11 LINC01876 AC142472.1 IP6K2 CYCS ST6GALNAC6 ZBTB43 ENSG00000272556 ANO8 RNU5E-6P CHRNB2 SLC12A1 ITFG2 SAP30 AP000894.4 ALDOC LYPLAL1
HS1BP3-IT1 NECAP1 DNAAF19 MON1B DCP1A ENSG00000227036 FLYWCH2 LOC100288637 SLC11A2 ACP2 AP3S1 SYNE3-AS1 TM9SF3 ZGPAT SIRT6 WDR91 GCNT3 SAE1 IER3IP1 OTUD7B CAMLG FLNA BMS1P4 YLPM1 STX2
USP6NL MIR5093 DNAJB4 PLEKHO2 FANCE SPTBN1 HTR5A ENSG00000255966 MUC13 S100A1 ECH1 SH3GLB2 MIS12 ALAS1 ENSG00000264772 ZNF426-DT CCNG2 NXT2 GMPS VRTN NME6 AL139230.1 SNAP47 STARD13 ENSG00000253320
IFT46 CELF1 FAM20B AKAP1 SLC7A5 HAPLN1 AC091979.2 CXXC5-AS1 DCTN6-DT ELP1 KCTD18 JMJD1C DHTKD1 POU2AF1 COPS6 ACAP2 CALML4 AL121761.1 TNRC6A LYZ SDAD1 DEPDC4 DNASE1 KCNK12 MSANTD2
CCL15 MASP1 ASCC1 PAM16 SNAPC5 ZBED8L NCBP2 LGR4 PSCA GLCE BEND6 MGRN1 ENSG00000279488 MEF2C-AS1 TSFM ADARB1 ENSG00000234494 CPOX TBCCD1 SNX9 MIR4437 BDNF-AS RNU7-1 BCAT1 MROH8
AC010319.3 KDM2B SLC39A3 DCXR ENSG00000228274 SLC33A1 LNCTAM34A ENSG00000235084 NUDT22 SMAD3 DNAJB2 KIF5B NEUROD4 PIGU ENSG00000259784 H2BC14 POLN BBOX1 TSSK3 RNF149 MVB12A PFN1 CSF3R ZDHHC6 UQCC6
RNF146 BCL2L11 TUBA4A TBCK PCDHB2 PDZK1IP1 UQCC1 LRRC37A5P ADM CLP1 AL731684.1 CEMP1 GRIA2 HOXA4 LCN8 INO80C EEFSEC SIRAL1 NIPAL1 REX1BD TRIB3 HBEGF DIMT1 ENSG00000280302 AC022706.1
NUS1 CELSR3 AL139099.4 EPB41L4B ENSG00000266933 GADD45B RPSAP31 TPM4 KIF20A SNX10-AS1 RNPS1 ABCC6 MRPS18B CEBPZ PDCD7 DTX4 HS3ST5 EXTL3 C1orf122 LINC01348 TPD52L2 RSU1 ARPC2 UICLM AL365356.4
ZNF106 AARS1 DET1 NFIA PIDD1 ZBTB11-AS1 ENSG00000262304 SERPINF2 SSR4P1 TRMT2A PIK3C2B AIMP2 CHFR ENSG00000270607 PAOX LOC124904890 ZNF646 LOC124904048 AARSD1 ENSG00000225650 ELMOD3 APOA2 AXIN2 SETD2 AP3M2
GNA11 TMPRSS9 ZNF398 ENSG00000255292 POP4 UBE3C DNAJC25 PUM1 BAZ1A PGAP2 AC020978.5 GPR137 OGFOD3 RHOB KANSL3 SP3 AC242426.2 REL-DT LINC01572 SAYSD1 SUZ12 ENSG00000251685 STOML1 YARS1 TRUB1
RN7SKP92 NCBP3 GOT2 ENSG00000224897 SMYD4 TRIM24 CYP1A1 RANBP3 JUP LINC01600 NPLOC4 ENSG00000184220 AC117394.2 LINC01128 LOC107984948 AP4B1 RNF216P1 MCM6 RNF144B AC138393.3 ENSG00000228327 ZNF500 ENSG00000247844 COPS8 CMTM8
AC017002.1 NFE2L1 FKTN TERF2 NAA30 MTBP DCTD ENSG00000271119 PDE8A RUBCN TUBB ENSG00000282278 ENSG00000267986 ENSG00000237945 ENSG00000254854 ENSG00000228175 RPRD1B FLRT3 SYP ZNF706 ZNF71 HYCC2 THEM4 COA5 TMEM14B-DT
ENSG00000279613 AL109945.1 ZCWPW2 RGN SLC25A12 EAPP H4C11 EIF4A3 THAP7-AS1 ING1 SNORD58B FLCN PNRC1-DT PRELID2 CDC42EP1 TRNT1 RNF8 AAR2 AP4E1 SNORA16A SMARCD1 M6PR TBCB IFT56 ENSG00000232202
DDX11 NCK1-DT SEC14L5 AC018926.2 ENSG00000266575 RPL13A MCUR1 ROGDI PLEKHG4 ENSG00000264488 FAM117B MADCAM1 ENSG00000283635 ASB6 ENSG00000235501 NAPG PRR5 MCOLN1 MSH5-SAPCD1 CNGA4 ENSG00000280050 CBLB BBS5 RABL2B FGD4
PCBD2 ANKEF1 NUBP1 TMC7 KPNA2 FBLL1 ALKBH1 GPR107 ENSG00000258728 TTC33 PRIMPOL AP003119.3 CP WDR31 ERCC5 SRD5A3-AS1 ICAM3 RBBP8 DAAM1 LMAN2 ARPC4 MACF1 ENSG00000152926 DCUN1D3 ENSG00000235010
KRT10 FOXN3-AS1 MAFF SERHL2 PTPRK RNVU1-7 AKAP19 PPP1R10 FGA MIR145 DLX2-DT USP12 ZNF213-AS1 LYRM1 COX7C ABCD4 POFUT3 FAM187A LPP HADHB SENP6 RNF103 PLS1 AP5M1 ENSG00000197943
PPP1CC RNASEH2C ZNF292 TMEM69 ENSG00000267228 SOD2 L2HGDH BIRC3 ENSG00000255513 SLC60A2-DT AL354892.2 NMBR LINC01101 AC012615.1 APPL1 EPM2AIP1 CLDN14 RPL13 GUSBP1 RPAP3 MRPS18C MGST2 ZNF280D PLEKHA3 RO60
NSL1 TCEA3 TMEM260 SLC25A26 DYRK3 INCA1 SCFD1 PIK3CA-DT SLC35B2 SLC30A3 BRIX1 MAPKAPK5-AS1 ZC3H3 AC051619.8 HMCES PRKCE KIF11 PRO1804 MAP2K5 KCNQ1OT1 RUSF1 IGKV6D-41 HHATL-AS1 S100A10 SCARNA16
CBX4 FAM20C PER2 ENSG00000231703 COX19 RRAGA CREM C5 COG6 TREX1 ARHGEF12 RPS21 NOP14 GRK3-AS1 CFLAR SNTB1 ENSG00000175170 MRM2 NHLRC1 GLOD4 CDK1 STOM AL136141.1 NFYC CAPS2
ENSG00000249673 WDR11 PIK3R3 CASP8 G6PC3 BRPF3 PDGFC MTA1 SCN2A PAFAH1B3 BRD2 CLK3 ACVR1C KIF23-AS1 HHEX RP9 EHHADH EIF4E2 PPM1G Y_RNA SLC39A11 ZBTB7A ZNF747 PLPPR1 CARHSP1
MRPL24 ACTL6B LMBR1 MED17 TMEM121 MOGAT2 FOS GLMN ADRA1D NLE1 SRXN1 ERCC4 GUCY1A2 HSD17B2 SLC8A2 PXDC1 DCLRE1B TOP6BL FRS3 YBX1 AC091965.1 FADS1 AP001107.5 ENSG00000164053 UBAP2L
GPRC5C GSTK1 PABPN1 MAGI3 LOC101929408 OXSM ABI2 ENSG00000249540 CCNE2 NDUFS4 PYY PRPF3 SKOR1-AS1 PHLPP2 IER2 PACSIN2 LOC101928565 VIPAS39 ZFYVE21 BORA ENSG00000267750 MIR3180-4 H4C12 FBXO11 SLC7A11
RBBP4 PRKCZ RAMAC TYMP USP47 PMM1 MZT2A AC103724.3 SDHD LPIN2 CCNL2 UGT2B4 RPS17 PIK3R1 AC008592.2 CTDSP2 PRELID1 CDC34 DTX3L PLCXD1 MAPRE1 TMEM192 WEE1 LPIN1 SLC25A40
PIGK UTP3 HAUS3 CLOCK TAT-AS1 HNRNPA3 ARL2-SNX15 SREBF1 DGCR8 ENSG00000148362 PARD6B MMP17 FABP1 LMNA TNRC18 SESN2 PSMD14-DT ENSG00000234509 AHNAK PPM1N SRRT ERBIN ANKRD24 ENSG00000259235 TRIM23
PWWP3A MTMR9LP TNFRSF12A SNX4 AC078846.1 TIMM8B RPL22P19 SLC16A13 PIM1 AC008608.2 PKP4 TMEM242 SLC7A6 ASPHD1 SUDS3 SCNN1D RPS3 HNRNPR ICAM4-AS1 MELK AC015802.4 CADM1 DNAJC19 ENSG00000214900 DXO
FAM133B ESPL1 SERPINB6 UQCC5 SLAIN2 CYB5A LINC01623 GLI2 ZNF267 NDUFV2 MGAT5B RNY4P10 MFAP1 NKAIN4 ZBBX CTSH ATP7B TAB2 MIR6081 CYB561A3 SARNP ANO10 ELOC IL1R1 PHF6
GAR1-DT ENSG00000255267 MAN2C1 AC007250.1 TRIM35 FAM169A EHD2 PGGT1B ENSG00000225511 ZFYVE28 IL17D ENSG00000258017 HNRNPLL NSG2 CHCHD7 FGGY AFP PCK1 EP400 SMARCD2 AC026691.1 CEP131 AL357314.1 PROSER2-AS1 TLE1
FN3K PLEKHH2 CTNNA1-AS1 TNRC6C VCF2 HIST1H3B SCYL2 AKT2 GNPTAB DOLPP1 MTERF4 GFM2 TKT ARHGAP24 ENSG00000255585 DDB1 P2RX7 RPF2 MCF2L SLC23A1 SNX13 ENSG00000279852 DUSP7 MEX3D B4GALT4
ZNHIT3 TET1 ENSG00000235645 GPR35 UBXN11 ADNP AL354861.3 CHD1 SMG1P5 SOX5 ANKRD28 UBASH3B CYB5R3 USP8 GSTCD ENSG00000259579 YPEL1 CTBS HIRA NUPR1 LOC105370645 QNG1 TRAIP ENSG00000236255 BAIAP2
ZNF426 SNORD101 ENSG00000257379 CORO6 PIGN NXT1 FTCDNL1 AP2S1 U8 FBXL12 APP-DT MDM4 ACTN4 HLTF TNFAIP1 NPAT STXBP2 PPP6R3 MIR3190 PRH1-PRR4 ABHD16A MTUS1 APOL1 HCG9 DIDO1
NCAPD2 ITIH1 KIF2A Z93241.1 NIFK-AS1 IFITM2 NINJ1 LINC01322 RARA RPL4 SLC20A2 HMGXB4 RELB SERPINA1 HNF1A GPER1 TGIF1 ENSG00000197670 NAGLU SCTR-AS1 WAC GCH1 ZNF318 CUEDC2 ENSG00000258325
PTPRA HTR1A AC134349.1 PIK3R4 DTWD2 SAP30-DT DIAPH1 SLC34A1 DSTYK ENOX2 AC012313.9 ENSG00000268400 CEP95 GSDME LOC124907725 EEF1E1 STXBP4 MAFK HM13 EIF4B SEZ6 ENSG00000178882 SLC25A5-AS1 QSOX1 ENSG00000215154
POT1 RPL36A-HNRNPH2 ARMC12 MCUB CNIH1 ARL6IP1 SNORA24 CLCN3 NCOA1 CPNE8 RFFL ALDH3A2 GTF2IP12 AGBL5 CPQ PPP1R8 ENSG00000254054 CCT6B ZNF684 CORO2A ENSG00000246263 TMED1 ACADSB DUSP16 AC007637.1
EFL1 CXCL2 ATL2 PSMA5 TBL1X MAP1LC3B SANBR KDM1A RPL35A AC079305.1 GABRE WDR59 APOL2 ZNF84-DT BANP ENSG00000278050 FBXL5 TTC7A ENSG00000260702 TTLL11 EMC9 MRPS15 ENSG00000233058 ZBTB2 GPR78
YKT6 ZNF526 TOMM7 ZNFX1 DYNC1LI2-DT PDHB TRIM36 RRBP1 GABPB1 SLC71A2 RPL41 ADCK5 SMG1P3 BCO2 BTF3L4 DHRS4L2 SDK2 RAP2B LOC124901405 GALNT11 CCL16 SCUBE1-AS1 EPC1 TOMM34 DNAJA2
ENSG00000256742 ATF6 COX7A2 C5orf63 TOR1AIP1 POLR2H CUL4B IL11RA DYNLT4 Z82244.2 PUS3 NOL3 SHH ARX ENSG00000180385 AC084018.1 MANCR SLC5A4-AS1 MIX23 C20orf204 NGRN DZANK1 CHCHD6 SLC38A7 SMIM14
ATG13 ELL3 CAST FXN TDRKH CISH SPSB3 LAP3 ENSG00000262633 ENSG00000261029 ANKHD1-EIF4EBP3 LRMDA ENSG00000261423 ENSG00000261439 RC3H1-DT ENSG00000224647 DKC1 GATAD1 PTDSS1 NOLC1 SPMIP6 TIMM9 PBX3 SPTLC1 ATP6V1H
CLHC1 CNNM2 RIC1 HSF2BP DUT CHSY1 IRF2BP2 NIPSNAP3B AC069185.1 MBTPS2 PRLHR LOC105371083 TMED7 TTC32 CCAR1 ZFPL1 KLHL2 PLGRKT RFC4 NRDC POFUT4 MBNL2 ENSG00000172014 PRPF18 SUMO1
AHSA2P HLCS-AS1 KAT14 MRPL52 PRRC2A NEURL4 PSKH1 EIF3F RAB11FIP2 PHTF2 ZNF410 AURKA MIR3926-2 DDX49 TMEM200A RNU6-927P ATXN2L ENSG00000258404 AC003102.1 ENSG00000233483 PAIP2 RALGPS1 AC016722.3 NIPBL TFRC
SBNO2 PDLIM1 AC022146.2 MTA3 SMIM2-AS1 YWHAG FCF1 POLD4 POLI GRINA SPOP RNF103-CHMP3 BTG2-DT ENSG00000280057 ENSG00000247317 ENSG00000267676 SLC25A36 JAK3 KCTD6 PPAT BCL2L2-PABPN1 LINC02166 GSR NEK9 RPL14
TONSL E2F1 LAMB2 RN7SKP114 AHCTF1 SVOP RAB7A AMD1 CEP170B TBC1D22A FANCD2 EPC1-AS1 SYN1 LAMP1 ST7-OT4 PTOV1 CD46 ENSG00000259522 RNF213 ENSG00000169093 AARS2 OSGEPL1 CARS2 GSKIP LINC01484
ENSG00000257155 DLX2 EPM2A AL358933.1 NKRF CDIPT COMTD1 MIXL1 CTPS2 VPS54 GRAMD1A NAE1 LMTK1 GPR17 S100A13 GTF2H3 APOB PRDM4 RREB1 BECN1 ERN1 FARSA ZSCAN10 HSPD1 ANKMY2
ENSG00000272822 DOK4 ENSG00000253477 GPATCH4 RNF34 LOC124900430 TRIP10 NDUFAF6 ILKAP AP1B1 BSCL2 TRMT10C MIR153-1 SEMA7A VASP PRKRIP1 LARP4B-DT DHRS2 METTL22 ZBTB45 PEBP1 DBNL ADGRF3 ATP6V1C1 SERPINH1
TAF9 UTS2B ENSG00000260352 SPON2 ZBTB40 RHOA TRPM7 RASL10B COPB1 HTT ZNF597 ZNF148 SCO2 RSRC2 ZNF385A DDHD1 ENSG00000258457 TSLIG3C ENSG00000237166 LOC124906195 PLAA TTC21A PSME3 TSSK6 SELENOM
ESRRA HMOX1 TRAPPC3 LOC124900399 VKORC1 ENSG00000227775 DSP E2F2 USP22 CYP2R1 RMP64 PLEKHM1 ZNF217 TRIB1 CENPT TCTN3 RN7SL346P MZT1 INSR CIMIP5 MEF2A VPS28 PCNX3 LSR PTOV1-AS1
C17orf58 NFE2L2 SNRPB ZNF775 XPC EPM2A-DT AL450468.2 STX7 ZNF490 MARS2 SNORA60 ISM2 ZC3H4 RUNDC3A CASTOR2 ENSG00000240216 AL009181.1 ENSG00000278773 BLOC1S5 SCAANT1 ZNF165 DNER ATG4B GLUD1P3 NDOR1
